viral infectious disease
Rattus norvegicus, Rat Genome Database disease ontology annotations

A disease by infectious agent that results in infection, has material basis in Viruses.

Identifier: DOID:934
Synonyms: Viral Disease; viral diseases; Viral Infection; viral infections; Viral Infectious Diseases; Virus Disease
Parent terms: is a disease by infectious agent
Child terms with annotated genes: adult T-cell leukemia/lymphoma (45); immunodeficiency 31B (1); viral pneumonia (26); hand, foot and mouth disease (2); vestibular neuronitis (1); respiratory syncytial virus infectious disease (65); viral hepatitis (205); acute disseminated encephalomyelitis (4); chronic fatigue syndrome (14); viral exanthem (1); DNA Virus Infections (265); Viral Myocarditis (27); Viral Skin Diseases (99); Opportunistic Infections (97); RNA Virus Infections (1399); Central Nervous System Viral Diseases (81); Sexually Transmitted Diseases (233); Slow Virus Diseases (50); Interferon Gamma, Receptor 1, Deficiency (2); Tumor Virus Infections (102); Viral Eye Infections (27); Viral Bronchiolitis (45); Arbovirus Infections (56); Viremia (4)
Further genes annotated only to more specific terms: 1574
Evidence codes: IEP expression pattern; ISO sequence orthology; ISS sequence or structural similarity

Genes annotated directly (16):
- Ccl7 (C-C motif chemokine ligand 7): ISO PMID:18579545
- Cd27 (CD27 molecule): ISO from CTD PMID:12031769
- Cebpb (CCAAT/enhancer binding protein beta): ISS from MouseDO
- Tnfsf8 (TNF superfamily member 8): ISO from CTD PMID:12031769
- Tnfrsf4 (TNF receptor superfamily member 4): ISO from CTD PMID:12031769
- Cd70 (Cd70 molecule): ISO from CTD PMID:12031769
- Tnfrsf9 (TNF receptor superfamily member 9): ISO from CTD PMID:12031769
- Il15 (interleukin 15): ISO PMID:21235417
- Dock8 (dedicator of cytokinesis 8): susceptibility, ISO PMID:25724123
- Tnfsf9 (TNF superfamily member 9): ISO from CTD PMID:12031769
- Ifng (interferon gamma): treatment, IEP PMID:11152653
- Tnfrsf8 (TNF receptor superfamily member 8): ISO from CTD PMID:12031769
- Ifnar1 (interferon alpha and beta receptor subunit 1): ISO from CTD PMID:18722370
- Oas1a (2'-5' oligoadenylate synthetase 1A): ISO from CTD PMID:15732009
- Cd46 (CD46 molecule): ISO PMID:23376460
- Tnfsf4 (TNF superfamily member 4): ISO from CTD PMID:12031769
